microRNA set: NONHSAG035203
Species: Homo sapiens
Database: miEAA, NPInter mature

microRNAs (5):
hsa-miR-214-5p, hsa-miR-149-3p, hsa-miR-3167, hsa-miR-876-5p, hsa-miR-135b-5p
